Organism: Homo sapiens
Source: GeneSigDB
Tissue: Leukemia
Study organism: Human
Platform: affy_U133A
Source paper: PMID 16423987, SuppTable3h1

Genes (21):
CAPG, CCND2, CORO1A, CRIP2, DNAJC6, GFI1, HMGA1, HMGCR, HOXA7, HRAS, IFNGR2, IL17RB, MEIS1, NF1, NOTCH1, PIM1, RP1-170O19.21, RUNX1, SNX5, TSPOAP1, ZFP36

Signature: Leukemia_Erkeland06_28genes
Supplementary Table 3h. Genes present in VIS identified in the BXH2 model and differentially expressed in the pediatric AML dataset.
